Organism: Homo sapiens
Source: Enrichr library PFOCR Pathways 2023
Set type: genes read from a pathway figure of a published paper
Resource: https://pfocr.wikipathways.org/

Genes (17):
IFI214 IFI203 PDK4 IFI206 RUNX2 IFI208 IFI16 IFI213 IFI207 MNDAL IFI209 IFI204 IFI205 MTOR SKP2 IFI211 IFI203-PS

Gene set: PMC7227439 F1
Study: PMC7227439
